Structure: antennal lobe glomerulus VM2
Species: Drosophila melanogaster
Database: Alliance of Genome Resources curated wild-type expression
Description: Ventro-central glomerulus of the adult antennal lobe. It lies dorsomedial to glomerulus VA2 and ventromedial to glomerulus VM5.
Identifier: FBbt:00003947
Synonyms: antennal glomerulus VM2
Parent terms: is a adult olfactory antennal lobe glomerulus

Genes expressed here (2):
- Gr64b (Gustatory receptor 64b): (adult stage, in situ reporter) PMID:25702577
- Or43b (Odorant receptor 43b): (P-stage, in situ reporter) PMID:19369566
